# SNARE complex

Organism: Homo sapiens
Source: Gene Ontology annotations
Aspect: cellular component
Evidence codes: IBA biological aspect of ancestor; IDA direct assay; IEA electronic annotation; IPI physical interaction; ISS sequence or structural similarity; TAS traceable author statement

A protein complex involved in membrane fusion; a stable ternary complex consisting of a four-helix bundle, usually formed from one R-SNARE and three Q-SNAREs with an ionic layer sandwiched between hydrophobic layers. One well-characterized example is the neuronal SNARE complex formed of synaptobrevin 2, syntaxin 1a, and SNAP-25.

Genes annotated directly (32):
- VAMP4 (vesicle associated membrane protein 4): part of, ISS; IBA; IEA
- CPLX2 (complexin 2): part of, IBA; IEA
- STX12 (syntaxin 12): part of, IDA PMID:19546860; IBA
- GOSR1 (golgi SNAP receptor complex member 1): part of, TAS PMID:15215310; IBA
- VAMP2 (vesicle associated membrane protein 2): part of, TAS PMID:10099709; IDA PMID:12130530; IDA PMID:12730201; IDA PMID:19546860; 1 more
- CPLX1 (complexin 1): part of, IBA; IEA
- VTI1A (vesicle transport through interaction with t-SNAREs 1A): part of, TAS PMID:15215310; ISS; ISS (part of neuron projection terminus); IBA
- SNAP29 (synaptosome associated protein 29): part of, IDA PMID:23217709; IPI PMID:25686604; IBA
- SNAP25 (synaptosome associated protein 25): part of, IDA PMID:12130530; IDA PMID:12730201; TAS PMID:15217342; IDA PMID:19546860; 2 more
- BET1L (Bet1 golgi vesicular membrane trafficking protein like): part of, TAS PMID:15215310; IBA
- SNAP23 (synaptosome associated protein 23): part of, IDA (part of mast cell) PMID:18253931; IPI with STX11, VAMP8 PMID:28265073; IDA PMID:30811271; IBA; 1 more
- VAMP3 (vesicle associated membrane protein 3): part of, IDA PMID:12130530; IBA
- VAMP7 (vesicle associated membrane protein 7): part of, IDA (part of mast cell) PMID:18253931; IDA PMID:24550300; IPI PMID:38182888; IBA; 1 more
- VAMP8 (vesicle associated membrane protein 8): part of, IDA PMID:12130530; IDA (part of mast cell) PMID:18253931; IDA PMID:23217709; IDA PMID:24550300; 5 more
- SNX4 (sorting nexin 4): part of, IDA (part of mast cell) PMID:18253931; IBA
- STX17 (syntaxin 17): part of, IDA PMID:23217709; IPI PMID:25686604; IPI PMID:38182888; IBA
- GOSR2 (golgi SNAP receptor complex member 2): part of, ISS; IBA
- STX1A (syntaxin 1A): part of, TAS PMID:10099709; IDA PMID:12730201; IDA PMID:19546860; IBA; 1 more
- STX4 (syntaxin 4): part of, IDA PMID:12130530; IDA PMID:19546860; IBA; IEA
- DOC2B (double C2 domain beta): colocalizes with, ISS
- SYT1 (synaptotagmin 1): part of, IEA
- SYN2 (synapsin II): part of, IEA
- YKT6 (YKT6 vesicular SNARE protein): part of, TAS PMID:15215310; ISS; IBA; IEA
- STX16 (syntaxin 16): part of, TAS PMID:15215310; IDA PMID:19620288; IBA
- STX5 (syntaxin 5): part of, TAS PMID:15215310; IBA
- STX3 (syntaxin 3): part of, ISS; IBA; IEA
- USE1 (unconventional SNARE in the ER 1): part of, IBA; IEA
- BNIP1 (BCL2 interacting protein 1): part of, IDA PMID:15272311; IBA; IEA
- VTI1B (vesicle transport through interaction with t-SNAREs 1B): part of, IDA PMID:21388490; IBA; IEA
- STX11 (syntaxin 11): part of, IPI with SNAP23, VAMP8 PMID:28265073; ISS; IBA
- SNAP47 (synaptosome associated protein 47): part of, IPI PMID:38182888; IBA
- STX6 (syntaxin 6): part of, IDA PMID:19620288; IBA

Genes annotated directly: part of, IBA (12):
- BET1 (Bet1 golgi vesicular membrane trafficking protein)
- CPLX3 (complexin 3)
- CPLX4 (complexin 4)
- STX10 (syntaxin 10)
- STX18 (syntaxin 18)
- STX19 (syntaxin 19)
- STX1B (syntaxin 1B)
- STX2 (syntaxin 2)
- STX7 (syntaxin 7)
- STX8 (syntaxin 8)
- TSNARE1 (t-SNARE domain containing 1)
- VAMP1 (vesicle associated membrane protein 1)

Shown not to apply (1):
- STX11 : part of, IDA PMID:21388490

Further genes annotated to more specific terms (2):
- NAPA (NSF attachment protein alpha)
- NAPB (NSF attachment protein beta)

Identifier: GO:0031201
Parent terms: is a membrane protein complex; part of cytoplasm
Child terms with annotated genes: synaptobrevin 2-SNAP-25-syntaxin-1a-complexin I complex (4); synaptobrevin 2-SNAP-25-syntaxin-1a-complexin II complex (3); synaptobrevin 2-SNAP-25-syntaxin-1a complex (5); synaptobrevin 2-SNAP-25-syntaxin-3-complexin complex (2)
